Organism: Rattus norvegicus
Source: Gene Ontology annotations
Aspect: biological process
Evidence codes: IDA direct assay; IMP mutant phenotype; ISO sequence orthology

Genes annotated directly (3):
- Tacr2 (tachykinin receptor 2): involved in, IMP PMID:11275010
- Lep (leptin): involved in, IDA PMID:20203064
- Il13 (interleukin 13): involved in, IDA PMID:11739109

Genes annotated directly: acts upstream of or within, ISO (4):
Chrm1, P2rx1, P2ry1, P2ry12

Further genes annotated to more specific terms (204):
Abcc8 Abl1 Actn2 Adcyap1r1 Adora1 Adra2a Adrb1 Adrb2 Ager Agtr1a Ahcyl1 Akap5 Akap6 Akap7 Akt1 Akt2 Akt3 Amigo1 Ank2 Ank3 Ano6 Aplnr Aqp2 Arc Arf1
Arrb2 Asph Atp1b1 Atp1b2 Atp1b3 Atp2a1 Atp2b1 Atp2b2 Atp2c2 Atpsckmt Bak1 Bax Bdkrb1 Bmp4 Cacna1c Cacna1d Cacnb2 Cacnb3 Camk2a Capn3 Cask Casq1 Casr Cav1 Ccl2
Ccl3 Ccl4 Ccl5 Ccr1 Cd19 Cd4 Cemip Chp1 Cldn16 Cnksr3 Cntn1 Cracr2a Creb3 Crh Crhr2 Cx3cl1 Cxcl1 Cxcl10 Cxcl11 Cxcl12 Cxcl9 Cxcr3 Cxcr4 Dbi Dlg1
Dpp6 Drd1 Dspp Edn3 Ednra F2 F2r F2rl3 Ffar1 Fgf12 Fgf13 Fgf14 Fhl1 Flna Fxyd1 Fxyd2 Fxyd3 Fxyd4 Fxyd5 Fxyd6 Fxyd7 G6pd Gcg Gimap5 Gjc2
Gnas Gpd1l Gper1 Gpr39 Grin1 Grm6 Gsto1 Hbp1 Hcrt Heph Homer1 Ifng Ikbkb Isl1 Itpr1 Jak3 Kcnc1 Kcnc2 Kcne1 Kcne5 Kcnh2 Kcnip2 Kcnj2 Kcnmb1 Kcnn2
Kcnn4 Kcnq1 Kif5b Lcn2 Lgals3 Lhcgr Lilra5 Lpar3 Mchr1 Mif Mir1 Mir1a-1 Mir21 Mir210 Ms4a1 Mylk Nedd4l Nherf1 Nherf2 Nkx2-5 Nos1 Nppa Npsr1 Ntsr1 Oga
Oprk1 Orai1 P2rx4 P2rx5 P2rx7 P2ry6 Pdgfb Pdgfrb Pdpk1 Pla2g1b Plcg1 Plp1 Prss8 Ptgdr2 Ptger2 Ptger4 Rapgef3 Rgs7 Scn1b Scn2b Scn3b Scn4b Scn5a Serpine1 Sgk1
Slc26a4 Slc26a6 Slc26a9 Slc6a4 Snca Sri Stc1 Stim1 Stim2 Stimate Stk39 Thy1 Tor2a Trdn Trem2 Trpa1 Trpc1 Trpc3 Trpc4 Trpc6 Trpv2 Trpv3 Tspo Ucn Wfs1
Wnk1 Wnk3 Wnk4 Xcl1

GO term: positive regulation of monoatomic ion transport
Any process that activates or increases the frequency, rate or extent of the directed movement of charged atoms or small charged molecules into, out of or within a cell, or between cells, by means of some agent such as a transporter or pore.
Identifier: GO:0043270
Synonyms: up regulation of ion transport; up-regulation of ion transport; upregulation of ion transport
Parent terms: is a regulation of monoatomic ion transport; is a positive regulation of transport
Regulates: positively regulates monoatomic ion transport
Child terms with annotated genes: positive regulation of sodium ion transport (39); positive regulation of serotonin secretion (3); positive regulation of iron ion transport (4); positive regulation of monoatomic ion transmembrane transport (131); positive regulation of potassium ion transport (44); positive regulation of calcium ion transport (116); positive regulation of monoatomic anion transport (4)
